Organism: Homo sapiens
Source: Rat Genome Database disease ontology annotations
Evidence codes: IAGP association of genotype and phenotype

Genes annotated directly (1):
- COMP (cartilage oligomeric matrix protein): IAGP from ClinVar; IAGP from OMIM; IAGP from ClinVar PMID:15756302; 1 more

Disease: carpal tunnel syndrome 2
A carpal tunnel syndrome that has material basis in heterozygous mutation in the COMP gene on chromosome 19p13.11.
Identifier: DOID:0070467
Synonyms: CTS2
Parent terms: is a autosomal dominant disease; is a carpal tunnel syndrome
